Organism: Homo sapiens
Source: Harmonizome dataset HMDB Metabolites of Enzymes
Set type: metabolite
Association: protein-metabolite associations by manual literature curation
Measurement: association by literature curation

Genes (34):
- PNPLA4 (patatin like domain 4, phospholipase and triacylglycerol lipase)
- PNLIPRP2 (pancreatic lipase related protein 2 (gene/pseudogene))
- MTTP (microsomal triglyceride transfer protein)
- LIPC (lipase C, hepatic type)
- MOGAT3 (monoacylglycerol O-acyltransferase 3)
- APOA5 (apolipoprotein A5)
- PNLIP (pancreatic lipase)
- MOGAT1 (monoacylglycerol O-acyltransferase 1)
- PLB1 (phospholipase B1)
- CD36 (CD36 molecule (CD36 blood group))
- CETP (cholesteryl ester transfer protein)
- PNPLA3 (patatin like domain 3, 1-acylglycerol-3-phosphate O-acyltransferase)
- CEL (carboxyl ester lipase)
- MOGAT2 (monoacylglycerol O-acyltransferase 2)
- CPT2 (carnitine palmitoyltransferase 2)
- LIPF (lipase F, gastric type)
- APOA1 (apolipoprotein A1)
- APOE (apolipoprotein E)
- APOB (apolipoprotein B)
- CES1 (carboxylesterase 1)
- DGAT2 (diacylglycerol O-acyltransferase 2)
- SLC27A1 (solute carrier family 27 member 1)
- PNLIPRP1 (pancreatic lipase related protein 1)
- CPT1A (carnitine palmitoyltransferase 1A)
- P4HB (prolyl 4-hydroxylase subunit beta)
- APOC3 (apolipoprotein C3)
- LIPE (lipase E, hormone sensitive type)
- DGAT1 (diacylglycerol O-acyltransferase 1)
- LPL (lipoprotein lipase)
- APOA4 (apolipoprotein A4)
- MGLL (monoglyceride lipase)
- LIPG (lipase G, endothelial type)
- CPT1B (carnitine palmitoyltransferase 1B)
- LIPA (lipase A, lysosomal acid type)

Gene set: TG(18:3(9Z,12Z,15Z)/20:5(5Z,8Z,11Z,14Z,17Z)/22:5(7Z,10Z,13Z,16Z,19Z))
Link: http://www.hmdb.ca/metabolites/HMDB55334
